beta-catenin binding
Rattus norvegicus, Gene Ontology annotations

Binding to a catenin beta subunit.

Identifier: GO:0008013
Parent terms: is a protein binding
Aspect: molecular function
Evidence codes: IBA biological aspect of ancestor; IDA direct assay; IEA electronic annotation; IPI physical interaction; ISO sequence orthology; ISS sequence or structural similarity

Genes annotated directly (23):
- Apc (APC regulator of WNT signaling pathway): enables, IEA; ISS; IBA; ISO
- Ar (androgen receptor): enables, ISS; ISO
- Axin1 (axin 1): enables, IPI with Ctnnb1 PMID:10330181; IPI with Ctnnb1 PMID:15228590; IPI with UniProtKB:P35222 PMID:16890161; IDA PMID:9482734; 3 more
- Axin2 (axin 2): enables, IDA PMID:9566905; IBA; IEA
- Bcl9 (BCL9, transcription coactivator): enables, IEA; IBA; ISO
- Cd2ap (CD2-associated protein): enables, IDA PMID:16617054
- Cdh1 (cadherin 1): enables, IPI with Ctnnb1 PMID:12960056; IBA; IEA; ISO
- Cdh2 (cadherin 2): enables, IPI with Ctnnb1 PMID:12533412; IBA; ISO
- Chd8 (chromodomain helicase DNA binding protein 8): enables, IDA PMID:10921920; IDA PMID:11744694; IEA; ISO
- Ctnna1 (catenin alpha 1): enables, IPI with Ctnnb1 PMID:12960056; IBA; IEA; ISO
- Ctnnbip1 (catenin, beta-interacting protein 1): enables, IEA; IBA; ISO
- Ctnnd1 (catenin delta 1): enables, IPI with Ctnnb1 PMID:12960056
- Cxadr (CXADR cell adhesion molecule): enables, ISS; ISO
- Grin2b (glutamate ionotropic receptor NMDA type subunit 2B): enables, IPI with Ctnnb1 PMID:20007479
- Lzic (leucine zipper and CTNNBIP1 domain containing): enables, IEA
- Med12 (mediator complex subunit 12): enables, IEA
- Med12l (mediator complex subunit 12L): enables, IEA
- Met (MET proto-oncogene, receptor tyrosine kinase): enables, IPI with RGD:733705 PMID:16952352
- Nf2 (NF2, moesin-ezrin-radixin like (MERLIN) tumor suppressor): enables, IPI with Ctnnb1 PMID:15659388
- Nos2 (nitric oxide synthase 2): enables, IPI with Ctnnb1 PMID:15858215
- Nos3 (nitric oxide synthase 3): enables, IPI with Ctnnb1 PMID:15858215
- Smad3 (SMAD family member 3): enables, IDA PMID:20097766
- Tjp1 (tight junction protein 1): enables, IPI with Ctnnb1 PMID:12960056

Genes annotated directly: enables, IBA (17):
Cdh18 Cdh6 Cdh13 Ctnna2 Cdh12 Cdh10 Cdh15 Cdh8 Cdh17 Cdh9 Cdh7 Vcl Vinac1 Cdh11 Dchs1 Cdh22 Cdh20

Genes annotated directly: enables, IEA; ISO (30):
Adnp, Amer1, Apc2, Bcl9l, Btrc, Cdh5, Cdhr5, Csnk2a1, Dact2, Dvl1, Foxo3, Foxo4, Kdm6b, Klf4, Pin1, Prkn, Psen1, Ptprj, Ptpru, Rnf220, Ruvbl2, Sall1, Setd1a, Sox17, Sox30,
Sox9, Sufu, Tcf7l1, Tcf7l2, Trem2

Genes annotated directly: enables, ISO (34):
Ash2l Calcoco1 Cby1 Cdh26 Ctnnd2 Dact1 Dlg5 Dvl3 Ep300 Esr1 Foxo1 Gja1 Gli3 Hdac6 Kank1 Lef1 Nherf1 Nherf2 Numb Prmt2 Prop1 Pten Ptprk Ptprt Pxn
Rora Shroom2 Skp1 Smad7 Specc1l Tax1bp3 Tbl1xr1 Tcf7 Trpc4

Genes annotated directly: enables, IBA; ISO (4):
- Ajap1 (adherens junctions associated protein 1)
- Cdh24 (cadherin 24)
- Ctnna3 (catenin alpha 3)
- Gsk3b (glycogen synthase kinase 3 beta)

Shown not to apply (1):
- Gskip (GSK3B interacting protein): enables, ISO
